Organism: Homo sapiens
Source: miEAA, miRTarBase mature

microRNAs (5):
hsa-miR-130b-5p, hsa-miR-452-3p, hsa-miR-4762-3p, hsa-miR-4753-3p, hsa-miR-6793-3p

microRNA set: FAM181B
